intestinal schistosomiasis
Rattus norvegicus, Alliance of Genome Resources disease annotations

A schistosomiasis that involves parasitic infection of the intestine caused by Schistosoma mansoni, Schistosoma intercalatum or Schistosomiasis japonicum. The symptoms include fever, cough, abdominal pain, diarrhea, hepatosplenomegaly, colonic polyposis with bloody diarrhea and eosinophilia.

Identifier: DOID:0050597
Synonyms: intestinal schistosomiases
Parent terms: is a schistosomiasis; is a intestinal disease
Evidence codes: IEA electronic annotation; IMP mutant phenotype

Associated genes (7):
- Cd86 (CD86 molecule): marker via orthology, IEA based on CD86 (Hsa)
- Ihh (Indian hedgehog signaling molecule): marker via orthology, IEA based on IHH (Hsa)
- Il13 (interleukin 13): implicated, IMP PMID:10903803
- Il33 (interleukin 33): marker via orthology, IEA based on IL33 (Hsa)
- Mir223 (microRNA 223): marker via orthology, IEA based on MIR223 (Hsa)
- Pdcd1 (programmed cell death 1): marker via orthology, IEA based on PDCD1 (Hsa)
- RT1-Ba (RT1 class II, locus Ba): implicated via orthology, IEA based on HLA-DQA1 (Hsa)
